# positive regulation of male gonad development

Organism: Macaca mulatta
Source: Gene Ontology annotations
Aspect: biological process
Evidence codes: IEA electronic annotation; ISS sequence or structural similarity

Any process that activates or increases the frequency, rate or extent of male gonad development.

Genes annotated directly (1):
- SOX9 (SRY-box transcription factor 9): involved in, IEA; ISS

Genes annotated directly: involved in, IEA (5):
- ZFPM2 (zinc finger protein, FOG family member 2)
- NR5A1 (nuclear receptor subfamily 5 group A member 1)
- DHX37 (DEAH-box helicase 37)
- SRY (sex determining region Y)
- CITED2 (Cbp/p300 interacting transactivator with Glu/Asp rich carboxy-terminal domain 2)

Identifier: GO:2000020
Synonyms: positive regulation of testicular development; positive regulation of testis development
Parent terms: is a positive regulation of gonad development; is a regulation of male gonad development
Regulates: positively regulates male gonad development
